Diabetes, Gestational
Homo sapiens, Comparative Toxicogenomics Database

Identifier: MESH:D016640

Marker or mechanism genes (13):
- CYP19A1 (cytochrome P450 family 19 subfamily A member 1): PMID 20421132
- MIR330 (microRNA 330): PMID 31284700
- AR (androgen receptor): PMID 20421132
- LEP (leptin): PMID 20421132
- CCN2 (cellular communication network factor 2): PMID 34175429
- MIR29A (microRNA 29a): PMID 31284700
- LEPR (leptin receptor): PMID 20421132
- SOD2 (superoxide dismutase 2): PMID 23956348, 30738174, 34175429
- SIRT3 (sirtuin 3): PMID 23956348
- MBL2 (mannose binding lectin 2): PMID 15472209
- MIR9-1 (microRNA 9-1): PMID 31284700
- FGF2 (fibroblast growth factor 2): PMID 20421132
- ADIPOQ (adiponectin, C1Q and collagen domain containing): PMID 15126557
